Organism: Homo sapiens
Source: miEAA, miRPathDB KEGG mature

microRNAs (4):
- hsa-miR-1-3p
- hsa-miR-196b-5p
- hsa-let-7c-3p
- hsa-miR-1276

microRNA set: Phototransduction
